Pathway: G protein mediated signaling pathway via Galphas family
Species: Mus musculus
Database: Rat Genome Database Pathway Ontology annotations
Description: Based on sequence similarity, the Galpha genes have been grouped into four classes. Exchange of GDP to GTP promoted through binding to receptors dissociates the heterotrimeric Galpa/beta/gamma complex. GTP-bound Galpha can then interact with downstream effectors. Lipid modification of Galpha regulates membrane localization and interactions with specific effectors.
Identifier: PW:0000227
Parent terms: is a heterotrimeric G protein mediated signaling pathway
Evidence codes: ISO sequence orthology; ISS sequence or structural similarity; TAS traceable author statement

Genes annotated directly (35):
- Gper1 (G protein-coupled estrogen receptor 1): ISO PMID:19767412
- Rgs4 (regulator of G-protein signaling 4): ISO PMID:21303898
- Drd1 (dopamine receptor D1): ISO PMID:21303898
- Rgs7bp (regulator of G-protein signalling 7 binding protein): ISO PMID:21303898
- Rgs2 (regulator of G-protein signaling 2): ISO PMID:21303898
- Adcy8 (adenylate cyclase 8): TAS PMID:18948702
- Adcy7 (adenylate cyclase 7): ISO PMID:18948702
- Adcy4 (adenylate cyclase 4): ISO PMID:18948702
- Pth1r (parathyroid hormone 1 receptor): ISO PMID:19395963; ISO PMID:21777186
- Adcy3 (adenylate cyclase 3): TAS PMID:18948702
- Mc4r (melanocortin 4 receptor): ISO PMID:20852827
- Adcy9 (adenylate cyclase 9): TAS PMID:18948702
- Gnas (GNAS complex locus): ISO PMID:14624682; ISO PMID:15297467; ISO PMID:15579502; 3 more
- Adcy6 (adenylate cyclase 6): TAS PMID:18948702; ISO PMID:15579502; ISO PMID:17010343
- Mc2r (melanocortin 2 receptor): ISO PMID:20852827
- Crhr1 (corticotropin releasing hormone receptor 1): ISO PMID:16484629
- Adrb2 (adrenergic receptor, beta 2): ISS PMID:10577992
- Rgs7 (regulator of G protein signaling 7): ISO PMID:21303898
- Avpr1b (arginine vasopressin receptor 1B): ISO PMID:19047484
- Crhr2 (corticotropin releasing hormone receptor 2): ISO PMID:16484629
- Mc1r (melanocortin 1 receptor): ISO PMID:20852827
- Rgs9 (regulator of G-protein signaling 9): ISO PMID:21303898
- Adcy2 (adenylate cyclase 2): ISO PMID:18948702
- Adrb3 (adrenergic receptor, beta 3): ISO PMID:8011597
- Adcy5 (adenylate cyclase 5): TAS PMID:18948702; ISO PMID:17010343; ISO PMID:26468202
- Lhcgr (luteinizing hormone/choriogonadotropin receptor): ISO PMID:8440169
- Mc5r (melanocortin 5 receptor): ISO PMID:20852827
- Gnal (guanine nucleotide binding protein, alpha stimulating, olfactory type): ISO PMID:24144882
- Adcy1 (adenylate cyclase 1): TAS PMID:18948702
- Adrb1 (adrenergic receptor, beta 1): ISS PMID:10577992
- Mc3r (melanocortin 3 receptor): ISO PMID:20852827
- Avpr2 (arginine vasopressin receptor 2): ISO PMID:14624682
- Gcgr (glucagon receptor): ISO PMID:17010343
- Snx13 (sorting nexin 13): ISO PMID:17173929
- Drd5 (dopamine receptor D5): ISO PMID:21303898
